Organism: Homo sapiens
Source: Harmonizome dataset DGIdb Drug Targets 2026
Set type: drug
Association: protein-drug associations by data aggregation and curation
Measurement: association by data aggregation

Genes (16):
SDC1, TUBA1C, TUBB2B, TUBA3E, TUBA3C, TUBB4A, TUBA4A, TUBB3, TUBB6, TUBB8, TUBA1B, TUBB4B, TUBA1A, TUBB2A, TUBB1, TUBB

Set: INDATUXIMAB RAVTANSINE
Link: https://dgidb.org/results?searchType=drug&searchTerms=INDATUXIMAB RAVTANSINE
